Organism: Homo sapiens
Source: miEAA, NPInter mature

microRNAs (36):
hsa-miR-100-3p hsa-miR-101-3p hsa-miR-1236-3p hsa-miR-1257 hsa-miR-1261 hsa-miR-138-1-3p hsa-miR-144-3p hsa-miR-15b-5p hsa-miR-200c-3p hsa-miR-219a-2-3p hsa-miR-3138 hsa-miR-335-3p hsa-miR-34a-3p hsa-miR-34c-3p hsa-miR-4263 hsa-miR-4299 hsa-miR-455-3p hsa-miR-501-3p hsa-miR-508-3p hsa-miR-509-3p hsa-miR-541-3p hsa-miR-548a-5p hsa-miR-548b-3p hsa-miR-548c-3p hsa-miR-548d-3p
hsa-miR-548h-5p hsa-miR-548i hsa-miR-548j-5p hsa-miR-548p hsa-miR-548t-5p hsa-miR-548w hsa-miR-559 hsa-miR-562 hsa-miR-615-3p hsa-miR-624-3p hsa-miR-877-3p

microRNA set: NRIP1
